bioactive lipid receptor activity
Sus scrofa, Gene Ontology annotations

Combining with a bioactive lipid and transmitting the signal across the membrane by activating an associated G-protein; promotes the exchange of GDP for GTP on the alpha subunit of a heterotrimeric G-protein complex. A bioactive lipid is a lipid for which changes in lipid levels result in functional consequences in a variety of cellular processes.

Identifier: GO:0045125
Parent terms: is a G protein-coupled receptor activity
Child terms with annotated genes: sphingosine-1-phosphate receptor activity (10); lysophosphatidic acid receptor activity (6)
Aspect: molecular function
Evidence codes: IBA biological aspect of ancestor; IEA electronic annotation

Genes annotated directly (2):
- GPR31 (G protein-coupled receptor 31): enables, IBA
- GPR174 (G protein-coupled receptor 174): enables, IEA

Further genes annotated to more specific terms (16):
A0A8W4FPG6, GPR3, GPR6, LOC110255904, LPAR1, LPAR2, LPAR3, LPAR4, LPAR6, S1PR1, S1PR2, S1PR3, S1PR4, S1PR5, SPHK1, SPHK2
